# adamts4

Organism: Homo sapiens
Source: Harmonizome dataset GeneRIF Biological Term Annotations
Set type: biological term
Association: gene-biological term associations from literature-supported statements describing functions of genes
Measurement: association by literature curation

ADAM metallopeptidase with thrombospondin type 1 motif, 4. This gene encodes a member of the ADAMTS (a disintegrin and metalloproteinase with thrombospondin motifs) protein family. Members of the family share several distinct protein modules, including a propeptide region, a metalloproteinase domain, a disintegrin-like domain, and a thrombospondin type 1 (TS) motif. Individual members of this family differ in the number of C-terminal TS motifs, and some have unique C-terminal domains. The enzyme encoded by this gene lacks a C-terminal TS motif. It is responsible for the degradation of aggrecan, a major proteoglycan of cartilage, and brevican, a brain-specific extracellular matrix protein. The cleavage of aggrecan and brevican suggests key roles of this enzyme in arthritic disease and in the central nervous system, potentially, in the progression of glioma. [provided by RefSeq, Jul 2008] (NCBI Entrez Gene Database, 9507)

Genes (29):
A2M, ADAMTS1, ADAMTS16, ADAMTS4, ADAMTS5, ADAMTS8, ADAMTS9, BGN, FN1, IL1B, IL6, LIPG, LRP1, MATN3, MMP13, MMP17, NFKB1, NOS2, PCSK5, PCSK6, PCSK9, PLAT, PRKCZ, RELN, SDC1,
SP1, TGFB1, TIMP3, TNF
